Organism: Mus musculus
Source: Alliance of Genome Resources curated wild-type expression
Aspect: anatomical structure

Genes expressed here (24):
- Aicda (activation-induced cytidine deaminase): (TS28, RNA in situ) PMID:23920106; (TS25, RNA in situ) PMID:23920106
- Apobec1 (apolipoprotein B mRNA editing enzyme, catalytic polypeptide 1): (TS28, RNA in situ) PMID:23920106
- Apobec2 (apolipoprotein B mRNA editing enzyme, catalytic polypeptide 2): (TS28, RNA in situ) PMID:23920106; (TS25, RNA in situ) PMID:23920106
- Apobec3 (apolipoprotein B mRNA editing enzyme, catalytic polypeptide 3): (TS28, RNA in situ) PMID:23920106
- Axin2 (axin 2): (TS25, RNA in situ) PMID:21936019
- Chd2 (chromodomain helicase DNA binding protein 2): (TS28, RNA in situ) PMID:23920106; (TS25, RNA in situ) PMID:23920106
- Dnmt1 (DNA methyltransferase 1): (TS25, RNA in situ) PMID:23920106; (TS28, RNA in situ) PMID:23920106
- Dnmt3a (DNA methyltransferase 3A): (TS28, RNA in situ) PMID:23920106; (TS25, RNA in situ) PMID:23920106
- Dnmt3b (DNA methyltransferase 3B): (TS25, RNA in situ) PMID:23920106
- Kremen1 (kringle containing transmembrane protein 1): (TS25, RNA in situ) PMID:21905163
- Krt14 (keratin 14): (TS25, immunohistochemistry) PMID:24503032; (TS25, immunohistochemistry) PMID:21905163; 1 more
- Lef1 (lymphoid enhancer binding factor 1): (TS25, RNA in situ) PMID:21936019
- Mbd2 (methyl-CpG binding domain protein 2): (TS28, RNA in situ) PMID:23920106; (TS25, RNA in situ) PMID:23920106
- Mbd4 (methyl-CpG binding domain protein 4): (TS25, RNA in situ) PMID:23920106
- Mlh1 (mutL homolog 1): (TS28, RNA in situ) PMID:23920106; (TS25, RNA in situ) PMID:23920106
- Msh2 (mutS homolog 2): (TS25, RNA in situ) PMID:23920106; (TS28, RNA in situ) PMID:23920106
- Pms2 (PMS1 homolog2, mismatch repair system component): (TS25, RNA in situ) PMID:23920106; (TS28, RNA in situ) PMID:23920106
- Rgs5 (regulator of G-protein signaling 5): (TS25, RNA in situ) PMID:21905163
- Tdg (thymine DNA glycosylase): (TS25, RNA in situ) PMID:23920106; (TS28, RNA in situ) PMID:23920106
- Tet1 (tet methylcytosine dioxygenase 1): (TS25, RNA in situ) PMID:23920106; (TS28, RNA in situ) PMID:23920106
- Tet3 (tet methylcytosine dioxygenase 3): (TS25, RNA in situ) PMID:23920106; (TS28, RNA in situ) PMID:23920106
- Trp63 (transformation related protein 63): (TS25, immunohistochemistry) PMID:21905163
- Ung (uracil DNA glycosylase): (TS25, RNA in situ) PMID:23920106; (TS28, RNA in situ) PMID:23920106
- Wnt10a (WNT family member 10A): (TS25, RNA in situ) PMID:21936019

Further genes annotated to more specific terms (31):
Snai3, Wif1, Itga3, Ror2, Eaf2, Wnt7b, Mif, Krt7, Cd24a, Wnt6, Snai2, Wnt16, Baz2a, Wnt2b, Lrp5, Rac1, Pelo, Ptk2, Itga6, Kdm1a, Fgf9, Lrp6, Bmi1, Grhl2, Wnt10b,
Wnt3a, Cdh1, Cd44, Rnf187, Ilf3, Wdr77

Structure: basal cell layer of pelvic urethra of female
Identifier: EMAPA:36107
Parent terms: is a basal cell layer of pelvic urethra; part of epithelium of pelvic urethra of female
Child terms with annotated genes: basal cell layer of dorsal pelvic urethra of female (38); basal cell layer of ventral pelvic urethra of female (38)
